Rfx3 (regulatory factor X, 3 (influences HLA class II expression))
Mus musculus, ChIP-Atlas target genes

Method: ChIP-seq peaks within 1 kb of the transcription start site, averaged over public experiments; at most 1,000 genes are listed

Genes ranked by mean peak score (1000):
Sema4b, Tmx4, Ssbp2, Sik3, Pafah1b2, Zdhhc1, Mks1, Wdr90, Chd4, Rfx1, Bbs5, Ccdc30, Ncoa5, Sdcbp, Srsf7, Pnma1, Pold3, Gar1, Ufsp2, Cfap96, Anks3, Dnaaf8, Hydin, Pin1, Ccdc57,
Dnttip1, Elmod2, Fam227b, Dtwd1, Nudt2, Kif24, Cfap44, Dync2h1, Dcun1d5, Mapre3, Pigx, Cep19, Dync2i2, Xrcc1, Pinlyp, Samd4b, Gmfg, Dnajc16, Wdr31, Ccdc181, Sik1, Ropn1l, Map9, B9d1, Syt5,
Matcap2, Tctn1, Atosa, Tecpr2, Cinp, Chlsn, Rundc1, Ptges3l, Poll, Dpcd, Eif2b2, Srek1, Arl6, Morn2, Dhx57, Fbxw7, Eaf2, Dync2li1, Cfap298, Cfap54, Akap11, Ccdc39, Saxo2, Efl1, Pofut2,
Map1a, Cfap20, Map6, Dusp18, 4921536K21Rik, Dad1, Abhd4, Dynlt2b, Prdm4, Irak1bp1, Iqsec1, Tctn2, Mindy4, Fanci, Nucb2, Eif4a3, Lztfl1, Kifbp, Ttll10, Tmem138, Cyb561a3, Meig1, Cdk4, Ppm1e, Cfap65,
Sipa1l1, Gtf2f1, Prr7, Cetn4, Bbs12, Fam204a, Rfx3, Dync2i1, Prkcsh, Odad3, Lrrc49, Tsnaxip1, Ranbp10, Dyrk3, Foxj1, Stk32c, Lrrc27, Dyrk1a, Ptpn13, Myg1, Mlec, Klhl18, Kif9, Kif18a, Rpl30,
Lmbrd1, Fam131a, Txndc17, 4933427D14Rik, Cep162, Dyrk1b, Hspa12a, Eno4, Ccdc34, Lmtk3, Wdr27, Csnk1g2, 1600012H06Rik, Mink1, Cep112, Ube2o, 1700030J22Rik, Tmem9, Cabin1, Rtca, Agtrap, Pak1ip1, Bbs1, E4f1, Lrrc73,
Cplane2, Jam3, Wdfy1, Mafg, Etfbkmt, Josd2, Dnai4, Mier1, Usp30, H1f10, Sf3a1, Ccdc157, Marchf8, Rnf141, Phc2, Zc3h3, Nek2, Cnpy3, Sde2, Lrriq1, Cep41, Drc2, Oxnad1, Dph3, Cfap36,
Lca5l, Ccdc158, Cfap91, Ywhaq, Katnal2, Orai3, Prr3, Gnl1, Ywhaz, Ubn2, Ankrd13d, Rer1, Morn1, Pcgf1, Hspbp1, Rnf32, Morn4, Eri3, Cstpp1, Brd3os, Zfp24, Rsph1, Tsga10, Cimap3, Zfp523,
Trip4, Smpd2, Ppil6, Csnk1g1, Oscp1, Ankfy1, Trim2, Lrrc56, Hras, Gcc2, Trub2, Tube1, Fam229b, Cherp, Nup50, Sirt3, Psmd13, Ccdc184, Ptdss2, Prepl, Iqch, Camkmt, Aagab, Rhbdd2, Etfrf1,
Dnai7, Gemin8, Clxn, Fndc11, Prkar1a, Gde1, Tasp1, Tada2b, Cfap184, Ubxn6, Ebna1bp2, Cfap57, Mrpl10, Lrrc46, Prkar1b, Ift57, Dnaaf5, Naa40, Timm10, 1700010I14Rik, Spef1l, Brms1, Tbc1d32, Mycbp, Wdr35,
B9d2, Chchd6, Tbcel, Spef2, Katnal1, Spats1, Ddx41, Ap1s1, Ankef1, Dnajc1, Mok, Nbr1, Brca1, Ralgapa1, Trit1, Smg7, Armc9, Dynll1, Itsn1, Cryzl1, Jund, Mib2, D3Ertd751e, Lsm10, Tmem237,
Pick1, Ttll9, Nap1l1, Pak4, Ift54, Hsdl1, Dnaaf1, Ctxn1, Tnpo1, Dffb, Cep104, Agbl3, Dagla, Dnaaf11, Rlf, Tbc1d19, Orai2, Cfap263, Mapre2, Dmwd, Klhdc10, Acap2, Thnsl1, Ing1, Enkur,
Cenpf, Lrguk, Micos10, Ppp1r7, Pask, Ap1m1, Mthfr, Clcn6, AI429214, Nek11, Aste1, Cfap97d2, Lyrm4, Fars2, Uvrag, Dnajc10, Crnkl1, Cfap61, Ubxn11, Fank1, Dhx32, Celf3, Spata6, Ppp1r16a, Cyp46a1,
Cfap43, Stoml2, Slc60a2b, Dcp1b, Cdk2ap2, Acox3, Rhpn1, Rgl1, Arpc5, Sun3, Spice1, Gm11992, Mark3, Msmo1, Ppp2r1a, Camk2a, Tmem216, Nat14, Sertad3, Ddx24, Kmt5c, Intu, A930007A09Rik, Cfap69, Asb7,
Gm12500, Ampd2, Tmem209, Ssmem1, Igsf11, Phf20, Zfyve28, Cfap99, Ift81, Nsmce1, Pierce2, Ccpg1, Ak1, Ift22, Gtf2e2, Slc4a8, Actr6, Lmna, Cfap144, Cpap, Rnf182, Mapk10, Rfc5, Plch1, Gpn3,
Fam216a, Hat1, Sec61a2, Sf3b5, Rab11fip2, Abi2, Fam151b, Dlec1, Ccno, Neurl4, 2810408A11Rik, Gtf3c4, Ddx31, Abhd2, Odf2, Spata2, Rnf114, Stk11ip, Mbd4, Ift122, Klf2, Tfip11, Ehd1, Lcorl, Phc1,
Trip12, Nme7, Fbxo36, Blzf1, Alms1, Spg21, Leng8, Ndufs5, Cdk9, Rpn1, Ywhae, Kcnip3, Hmgn2, Tmem167b, Rabl2, Setd4, Msi1, Ccar2, Bub1, Tubgcp3, Chchd3, Tmem107, Ahi1, Ubxn2b, Usp29,
Peg3, Mafa, Thbs3, Mtx1, Kiz, Nsdhl, Cetn2, Pkig, Taok2, Dnajc7, Ap3d1, Dnajc27, Efhc1, Spag1, Qtrt2, Ccdc191, Knop1, Iqck, Cfap74, Ankrd54, Slf1, Rap2a, 2210408I21Rik, Psmc3ip, Tomm7,
Mtf1, Ift74, Dnajc15, Hsph1, Tmem17, Rtl6, Pltp, Shq1, Trim39, Mrps9, Map3k12, Ipo4, Dnajc25, Afg1l, Stx8, Cfap52, Spata7, Stxbp4, Cox11, Sgta, Slc25a14, Liat1, Fam98b, Cog7, Rpl35a,
Iqcg, Med9, Ppp5c, Dusp6, Dusp3, Snrpd2, Qpctl, Cenph, Ap3m2, Skic2, Nelfe, Spcs1, Glt8d1, Armc3, Mpc2, Dcaf6, Glb1l2, Fam90a1b, Apoo, Dnaja1, Dnaaf2, Ptges2, Gtf3c1, Katnip, Nacad,
Lrrc23, Mlf1, Mypop, Eif2s1, Atp6v1d, Pomt2, Gstz1, Zc2hc1c, Acyp1, Ift52, Cmtr2, Tekt4, Gnaz, Adissp, Mzf1, Tex9, Cystm1, Cacfd1, Cfap221, Tsen2, Zdhhc23, Capn10, Ift88, Zfp36l2, Cimip6,
Fez1, Tmem231, Rrp7a, Aopep, Odc1, Rrp12, Cfap410, Rnf5, Cdkl1, Kif3b, Dner, Wdpcp, Mdh1, Dhx16, Rpgrip1l, Fto, Pspc1, P4ha1, Uhrf1, Cdc37, Tctn3, Sdccag8, Entpd1, Cep170, Galk2,
Erf, Cops2, Bdp1, Arid4a, Mrpl39, Ift56, Klhdc9, Adgb, Ccdc13, Igsf9, Cyth2, Stx18, Sfxn2, Pitpnm1, Nsmf, Arl3, Sec16a, Nr2f2, Nme5, Dnah11, Zswim1, Dym, Ift172, Glipr1l1, Mast3,
Hmgcr, Cbx5, Safb2, Safb, Pnkd, Ppp4r3b, U2af2, Kif23, Derl1, Sorbs2, Tmtc3, Cep290, Peli1, Ttc21a, Gorasp1, P4htm, Pbx4, D5Ertd579e, Tmem218, Tpgs1, Ulk4, Braf, Tsr1, Sgsm2, Nphp1,
Mapk15, Tdrp, Fam81a, Ankrd45, Drc1, Dnah9, Chn1, Mapk7, Dnal1, Prmt5, 1500009L16Rik, Casp6, Ccdc126, Map7, Rfx2, Fsip1, Glipr1l3, Zfp688, Dnaaf3, Wdr13, Bbs9, Mrpl22, Zmynd10, Per1, Cfap161,
Timm13, Plin5, Iqce, Spout1, Lekr1, H13, Tmem260, Rbks, Babam2, Cimip5, Copz1, Cdca4, Agbl4, Wdr73, Eif5, Klhl7, Fbf1, Fzr1, 2900026A02Rik, Rsph4a, Pcsk1n, 4930453N24Rik, Zfp287, Slc25a3, Ift38,
1700037C18Rik, Gnl2, Nsun7, Jun, Tnks, Whrn, Pik3r2, Hspa4l, Matk, Arl4a, Dlg4, Kifc3, Tusc3, Tent5c, Dynlt1b, Sys1, Ccdc74a, Mcm7, Ap4m1, Wdr7, Fam227a, Cby1, Whr1, Dxo, Ssx2ip,
Dnajc24, Azin2, Otub1, Togaram1, Klhl28, Smc6, Gen1, Bbs7, Mocs3, Dpm1, Psma5, Hsp90aa1, Spata24, Akirin1, Axdnd1, Arfip1, Ankrd42, Arf3, Cplane1, Rab36, Stk16, Glb1l, Smpd3, Dpy19l1, Polr2f,
1700088E04Rik, Tbc1d16, Ccdc40, Galnt2, Enkd1, 4933405L10Rik, Tcp11, Rnf139, Zc3h10, Celf6, E2f8, Chrm4, Wwox, Rsph14, Cfap20dc, Dennd2b, Bbs4, Pgap3, Repin1, Ctnna2, Cars1, Plxnb1, Cep135, Naa20, Map3k14,
Stk35, Fbxl2, Crip2, Sfi1, Lrriq3, Fpgt, Rpp38, Rpl24, Eftud2, Dnaaf19, Calm2, Pkd1, Wars2, Cep128, Tuba1a, Zfp184, Pds5b, Tedc1, Pold2, Stpg1, Nipal3, Smarcad1, Phaf1, Rasal2, Med31,
4930563E22Rik, Srfbp1, Cipc, Slc60a2a, Cfl1, Adgra1, Slc27a1, Cibar2, Bcl2l1, Dennd2a, Sap18b, Sap18, Fgr, Timm21, Fbxo15, Dalrd3, Ap2a1, Ccnc, Dhx30, Zeb1, Odad2, Ttc41, Hsp90b1, Coq3, Dynlt1f,
Dynlt1c, Fam167a, Dnal4, Wdr17, Fbxl14, Fam110a, Tpm3, Jakmip2, Ppm1g, Drc11, Prkar2b, Wdtc1, Mns1, Cep164, Spaca9, Ccdc180, Ak8, Aspm, Spata17, Gpatch2, Arf2, Rtl5, Mpc1, Klhl3, Qars1,
Slc25a46, Pkp4, Ccdc148, Pik3cd, Tulp3, Fkbpl, Znhit1, Plod3, Dcaf12, Rpf2, Rpl35, Lrrc10b, Fig4, Dixdc1, Ak9, Cfap58, Dpy19l2, Cwf19l2, Npcd, Cbx6, Spef1, Coa8, Bag5, Qsox2, Marchf10,
Ogfod2, Cfap141, Foxn2, Get1, Nbas, Yeats2, Cfap46, Alkbh5, Tagap1, Pih1d2, Nkapd1, Kif6, Rsph3b, Zfp407, Mfn1, Efcab10, Copb2, Cpd, Wdr19, Fbxw9, Lpin2, Itgb3bp, Fam161a, Efcab7, Tmem53,
Mtmr6, Cep43, Armh1, Tspyl4, Rab28, Churc1, Epb41l4a, Dstn, Cibar1, Lman2l, Coq8b, Pex11g, Negr1, Zfp719, Lyrm1, Dcun1d3, 2610524H06Rik, Foxo6, Cdc14a, Mapkbp1, Drc4, Plp2, Pyroxd1, Wdr54, 1700003E16Rik,
Dmxl2, Btrc, Enox1, Wdr93, Pex11a, Stk33, Fam120b, Zfp664, Ttll3, Stox1, Ccdc92, Tufm, Nemp1, Gmppb, Cdkl2, Stam2, Ndufaf4, Rps6kc1, Gtf2ird2, Tom1l2, Drc3, Cdkl4, Nek4, Dis3l2, Meak7,
Gdpgp1, Cib1, Pnma8a, Parp8, Cwc25, Ttll1, 1700113H08Rik, Pgs1, Hspa2, Actr1a, Dnajb2, Riiad1, Mex3c, Ttll13, Entpd7, Cxxc1, Zswim2, Cldn9, Faap24, Cfap45, Odad4, Trim33, Usp20, BC005624, Pcf11,
Ccdc134, Vps13a, Klf4, Ruvbl1, Lrif1, Hcn4, Odf2l, Lrpprc, Cyb561, Cfap418, Spata33, Chmp1a, Vcf2, Ano3, Pacrgl, Nicol1, Arrdc4, Nqo1, Prkaa1, Trim36, Ppp1r11, Ddx59, Btbd9, Cep126, Ccdc138,
Psmd8, Zbtb40, E2f5, Btbd17, Xpr1, Shoc2, Bbip1, Rfc1, Cnnm2, Yipf5, Bloc1s1, Fsd1l, Dhx40, Fam161b, Coq6, Trp53bp1, Ptpn4, Plec, Trim9, Ppil4, Pcnx4, Chchd2l2, Spns1, Ttll4, Dnaaf4,
Mgat1, Clba1, Tgfbrap1, AI597479, Zmat2, Eml1, Cops3, Rpl22l1, Srp72, Crocc2, Ngef, Wdr47, Ip6k2, Elapor1, Ccp110, Cfap276, Elp1, Abitram, Klf10, Oxld1, Ccdc137, Xpnpep3, St13, Snx13, Ubxn10
